Organism: Mus musculus
Source: RegNetwork

Targets (368):
1700010I14Rik, Acp3, Adam9, Adcy2, Adgra1, Aff4, AI464131, AI593442, Ajap1, Akap14, Alx4, Ank3, Ankrd11, Ankrd34a, Ankrd44, Ap1g1, App, Appbp2, Aptx, Arhgap26, Arhgef11, Arid1b, Armc1, Armh3, Arpp21,
Arrdc3, Asb11, Ascl3, Asic1, Asic2, Aym1, B3gnt9, BC013529, Bcl2l12, Bean1, Bptf, Brinp3, Brsk2, Btaf1, Bud13, C77370, Cacnb4, Cadm1, Cald1, Camk2n1, Cap2, Carmil1, Casz1, Ccdc187, Ccn3,
Cd19, Cd200r1, Cdc14a, Cdkn1c, Cdon, Ceacam14, Ceacam20, Celf4, Cep350, Cep57, Chrdl1, Cilp, Cldn34b2, Clec4d, Cmah, Cnga2, Cog4, Col4a6, Coq4, Ctif, Cttnbp2, Cul5, Cxcl14, Daam1, Dach2,
Dapk1, Dclk1, Dcun1d3, Dcx, Defb1, Dgkk, Dhx9, Dkk2, Dlgap4, Dmrtc1a, Dnajc6, Dusp16, Dusp7, E2f8, Eif4e, Eif5a2, Elapor2, Elavl1, Elavl2, Eloa, Elovl5, Enox2, Enpp2, Epha4, Ephb1,
Etf1, Eya1, Fap, Fat2, Fat3, Fbxo9, Fezf1, Fhod3, Fign, Fkbp15, Fmr1, Fndc3a, Foxg1, Fras1, Fut8, Fzd4, Gabpb2, Gabrb2, Gabrb3, Gfra2, Gjd2, Gldc, Gmcl1, Gmeb1, Gnpda2,
Gpr101, Gpr6, Grap2, Grin2b, Gsk3b, Hdac5, Hivep2, Homer1, Hsd11b2, Hsph1, Iars1, Ibsp, Ift122, Igf2bp2, Il11ra2, Insig2, Itgam, Ivns1abp, Jak2, Jmjd1c, Kcmf1, Kcnh5, Kif15, Klf6, Klhl13,
Kpnb1, Kras, Krt33a, Lair1, Lamc3, Larp4, Lcn10, Lcorl, Ldb2, Lhx9, Lrp6, Lrrc40, Lrrk1, Lrrn3, Lrtm1, M1ap, Mafk, Mars2, Mast1, Mbd5, Mbnl2, Med1, Med11, Med14, Mef2a,
Mgrn1, Mllt3, Mmp20, Mnt, Mob2, Mospd2, Mrps25, Msi2, Mtf1, Mtf2, Naa35, Ndst4, Negr1, Net1, Nf1, Nfat5, Nfatc2ip, Nin, Npas3, Nr3c1, Nr4a1, Nrf1, Nrip3, Nrk, Nsd3,
Ntf3, Nup58, Nup98, Opcml, Orai1, Osbpl9, Oxct1, Pafah1b1, Pappa, Papss1, Pbrm1, Pbx1, Pcdh8, Pcsk2, Pdzd2, Pfn1, Pfn4, Phactr2, Phf20l1, Pigh, Pik3c2a, Pilrb2, Pitpnb, Pitpnc1, Pknox2,
Plcb1, Plekhg3, Polr2m, Ppargc1a, Ppp2r1b, Ppp3cb, Ppp4r3a, Prc1, Prkaa2, Prl8a6, Prmt8, Prpf4b, Psme3, Ptbp3, Ptger3, Ptpn9, Ptprj, Purg, Pwwp3b, Pxk, Rai1, Rassf5, Rbbp7, Rbpms, Rdh12,
Rgl2, Rgs4, Ric1, Ric8b, Riox2, Rnf138, Rnf220, Robo2, Rrad, Rspo1, Rusc1, Sap130, Satb2, Sbk1, Scaf11, Scrt1, Senp1, Septin3, Serbp1, Serpina3a, Sertad2, Setd3, Shtn1, Sigmar1, Slc16a6,
Slc22a4, Slc25a20, Slc26a3, Slc26a7, Slc4a4, Slc6a1, Slco3a1, Slitrk1, Slmap, Smarcb1, Smim45, Snrnp27, Spon2, Sptbn1, Srgap2, Srgap3, Ssbp2, Ssxb10, Ssxb13, Ssxb2, St18, Stard8, Stau1, Stc1, Steap1,
Stox2, Strbp, Stx1b, Sult4a1, Sumo2, Suox, Syncrip, Sypl1, Taf3, Taok1, Tardbp, Tbc1d23, Tbx18, Tceal9, Tcerg1, Tdrkh, Tead1, Tek, Tfap2b, Tgfbi, Tjp1, Tle1, Tmbim6, Tmpo, Tnks2,
Tnpo2, Tnpo3, Tnrc6b, Top2b, Trpm3, Tsc22d3, Tshz1, Tspan2, Tspan9, Ttc39a, Ttc5, Ttc9, Ube2g1, Ubr1, Uck2, Uimc1, Unc5a, Uso1, Usp25, Usp37, Usp47, Vac14, Vegfa, Vps25, Vti1a,
Wnk1, Xpot, Xrcc1, Xrcc4, Zbtb4, Zdhhc18, Zdhhc5, Zfand3, Zfp36l1, Zfp46, Zfp518b, Zfp608, Zfp644, Zfp704, Zfp91, Zfp952, Znrf3, Zswim6

Regulator: mmu-miR-466e-5p
